epididymis
Homo sapiens, Harmonizome dataset TISSUES Curated Tissue Protein Expression Evidence Scores

A system of ductules emerging posteriorly from the testis that holds sperm during maturation and that forms a tangled mass before uniting into a single coiled duct which is continuous with the vas deferens. (BRENDA Tissue and Enzyme Source Ontology, BTO_0000408)

Set type: tissue
Association: protein-tissue associations by integrating evidence from manual literature curation
Measurement: association by literature curation

Genes (43):
WFDC2, DEFB106B, GNA15, DEFB106A, PSD3, GPX5, SPINT3, UBE2NL, PFN1, BSPH1, DEFB105B, EEF1AKMT1, DCXR, CAND2, NPC2, EDDM3B, ADGRG2, CAMP, DEFB118, BTRC, SPINK2, ROMO1, DEFB105A, ECHDC1, SEPTIN11,
RNASE9, EPPIN, PRAP1, NMBR, NTN1, TEDDM1, DEFB121, TAGLN2, EDDM3A, EXOC3, ADAM28, ADAM7, DHDDS, CD52, CLPSL1, DEFB132, SPINT4, DEFB126
